Organism: Rattus norvegicus
Source: Rat Genome Database disease ontology annotations
Evidence codes: ISO sequence orthology

Genes annotated directly (1):
- Cwc27 (CWC27 spliceosome associated cyclophilin): ISO from CTD; ISO from OMIM; ISO from ClinVar PMID:25741868

Disease: Metaphyseal Chondrodysplasia with Retinitis Pigmentosa
Identifier: DOID:9006431
Synonyms: CWC27-RELATED CONDITION; CWC27-RELATED DISORDERS; METAPHYSEAL CHONDRODYSPLASIA-RETINITIS PIGMENTOSA SYNDROME; RETINITIS PIGMENTOSA WITH OR WITHOUT SKELETAL ANOMALIES; RPSKA
Parent terms: is a retinitis pigmentosa; is a Metaphyseal Chondrodysplasia
